# obsolete tyrosine metabolic process

Organism: Xenopus laevis
Source: Gene Ontology annotations
Aspect: biological process
Evidence codes: IEA electronic annotation

OBSOLETE. The chemical reactions and pathways involving tyrosine, an aromatic amino acid, 2-amino-3-(4-hydroxyphenyl)propanoic acid.

Genes annotated directly (1):
- hgd.L (homogentisate 1,2-dioxygenase L homeolog): acts upstream of or within, IEA

Identifier: GO:0006570
Synonyms: tyrosine metabolism
